Organism: Mus musculus
Source: Mouse Genome Informatics, Mammalian Phenotype annotations of single-gene genotypes

Genes whose perturbation gives this phenotype (14):
- Irs1 (insulin receptor substrate 1): Irs1<tm1Tka>/Irs1<tm1Tka> PMID:9541510
- Fabp4 (fatty acid binding protein 4, adipocyte): Fabp4<tm1Brsp>/Fabp4<tm1Brsp> PMID:10512363
- Azgp1 (alpha-2-glycoprotein 1, zinc): Azgp1<tm1.1Sbah>/Azgp1<tm1.1Sbah> PMID:17234189
- Pnpla2 (patatin-like phospholipase domain containing 2): Pnpla2<tm1Rze>/Pnpla2<tm1Rze> PMID:16675698; Pnpla2<tm1Rze>/Pnpla2<tm1Rze> PMID:20023287
- Fgf21 (fibroblast growth factor 21): Fgf21<tm1Emf>/Fgf21<tm1Emf> PMID:19819944; Fgf21<tm1Nit>/Fgf21<tm1Nit> PMID:19589869
- Cebpb (CCAAT/enhancer binding protein beta): Cebpb<tm1Vpo>/Cebpb<tm1Vpo> PMID:10747954
- Col18a1 (collagen, type XVIII, alpha 1): Col18a1<tm1Hms>/Col18a1<tm1Hms> PMID:21085708
- Cav1 (caveolin 1, caveolae protein): Cav1<tm1Mls>/Cav1<tm1Mls> PMID:15111495; Cav1<tm1Mls>/Cav1<tm1Mls> PMID:15734843
- Plin1 (perilipin 1): Plin1<tm1Cdl>/Plin1<tm1Cdl> PMID:11371650
- Thra (thyroid hormone receptor alpha): Thra<tm1Brnt>/Thra<+> PMID:12869545
- Hcar1 (hydrocarboxylic acid receptor 1): Hcar1<tm1Dgen>/Hcar1<tm1Dgen> PMID:18952058
- Mgll (monoglyceride lipase): Mgll<tm1.1Rzim>/Mgll<tm1.1Rzim> PMID:21454566
- C2cd5 (C2 calcium-dependent domain containing 5): C2cd5<Gt(IST12020E4)Tigm>/C2cd5<Gt(IST12020E4)Tigm> PMID:29378832
- Abhd5 (abhydrolase domain containing 5): Abhd5<tm1.1Rze>/Abhd5<tm1.1Rze> PMID:20023287

Phenotype: impaired lipolysis
reduction in the rate of the hydrolysis of fat into free fatty acids
Identifier: MP:0008033
Synonyms: decreased lipolysis; reduced lipolysis
Parent terms: is a abnormal lipolysis
